Gene list: double outlet right ventricle with atrioventricular septal defect
Species: Mus musculus (genes given as human orthologs)
Database: Harmonizome dataset MPO Gene-Phenotype Associations
Description: a form of DORV in which there is also a complete atrioventricular canal (Mammalian Phenotype Ontology, MP_0011667)
Link: http://www.informatics.jax.org/searches/Phat.cgi?id=MP:0011667
Set type: phenotype
Association: gene-phenotype associations from phenotyping studies of knockout mice
Measurement: association by various assays depending on phenotype

Genes (11):
DNAAF4 IFT74 CC2D2A ADAMTS6 PCSK5 CCDC39 PITX2 MYH10 DNAH5 AP2B1 IFT27
